# rickets

Organism: Homo sapiens
Source: Harmonizome dataset GeneRIF Biological Term Annotations
Set type: biological term
Association: gene-biological term associations from literature-supported statements describing functions of genes
Measurement: association by literature curation

A bone remodeling disease that has_material_basis_in a vitamin D deficiency in children which results_in softening and deformity located_in bone. (Experimental Factor Ontology, EFO_0005583)

Genes (12):
CYP27B1 CYP2R1 DMP1 ENPP1 FGF23 GC IGFBP4 PHEX SLC34A3 SOST TALDO1 VDR
